Gene list: Absent T lymphocytes
Species: Homo sapiens
Database: Enrichr library Rare Diseases AutoRIF ARCHS4 Predictions
Set type: genes associated with a disease
Resource: https://amp.pharm.mssm.edu/geneshot/

Genes (200):
CD37, SIGLEC9, CD3E, TAP1, RELB, SPI1, IL4R, TRIM22, IL10RA, LAPTM5, DOCK2, IL16, PTAFR, RASAL3, GNAI2, HCK, LILRB3, CDC42SE1, LILRB4, SBNO2, CYTH1, CASP4, LIMD2, TBC1D10C, LPXN,
SLC15A3, GMIP, FGR, CD48, PIK3R5, CD4, STX11, ADCY7, DEF6, PSTPIP1, CCDC88B, THEMIS2, LYN, ARHGAP25, CCR1, ARHGAP30, PTPN6, IRF1, ARHGAP45, CYBA, LSP1, VAV1, LRRC25, IL17RA, JAK3,
SMAP2, FERMT3, VASP, TNIP1, NFKB2, LCP2, TNFRSF14, HCLS1, DOK2, EMILIN2, LILRB2, VSIR, C5AR1, TRAF1, RNF19B, DOCK8, ARHGAP4, TNFAIP8, CD53, MOB3A, ELF4, TLR8, RNF166, LILRA6, FGD3,
ALOX5, SASH3, IKZF1, NCKAP1L, ARHGAP9, LCP1, BCL3, ADGRE2, PPP1R18, STXBP2, IRF7, ADGRE5, NFKB1, NINJ1, MYO1F, GPSM3, IRF9, NCF1, SECTM1, WIPF1, HLA-E, DPEP2, AOAH, LGALS9, UNC93B1,
ITGAX, PIK3CD, ADA2, TNFAIP2, ARRB2, ABTB1, PARP10, TAGAP, CSK, PLCB2, ZC3H12A, EFHD2, EHD1, EVI2B, HLA-B, AMPD3, ARHGEF1, NCF4, AP5B1, TGFB1, CASP1, SH3BP1, LITAF, PTK2B, WAS,
RPS6KA1, MYO1G, NADK, NOD2, TLR2, ARAP1, PRKCD, RUNX3, TYROBP, MAN2B1, TNFRSF1B, IRF5, TFEB, TCIRG1, B2M, NCF1B, RIN3, PARVG, RASSF5, NLRC5, ADORA2A, NFAM1, MPEG1, CSF2RB, ARPC1B,
FMNL1, IL6R, MYD88, MYO9B, PPM1M, LILRB1, CCR5, PIK3AP1, GBP2, PILRA, STAT6, PSD4, APOBR, ADAM8, CYTH4, SUN2, TYMP, NCF1C, HLA-C, PTPRC, CORO7, SQOR, SELPLG, NCF2, RHOG,
SHKBP1, TMC6, GRK2, KLF13, HLA-A, PLEKHO2, OAS2, MGAT1, ISG20, AKNA, DHX58, DENND1C, RAC2, APBB1IP, OSCAR, PLEKHO1, ICAM3, ARHGAP27, CORO1A, MX2, CTSS, GPR132, ARID5A, SLC43A2, SIPA1
